Organism: Homo sapiens
Source: Probes & Drugs

Targets (4):
- HPGD (15-hydroxyprostaglandin dehydrogenase): biochemical pActivity 5.7
- KMT2A (lysine methyltransferase 2A): biochemical pActivity 4.65
- LMNA (lamin A/C): biochemical pActivity 4.5
- MEN1 (menin 1): biochemical pActivity 4.65

Compound: ML033 Analog
